Vesicular stomatitis Indiana virus strain Mudd-Summers: curated Gene Ontology annotations
Source: UniProt-GOA
Evidence codes: ISS sequence or structural similarity

negative stranded viral RNA replication (biological process, GO:0039689)
- L (RNA-directed RNA polymerase L): involved in, ISS

GTPase activity (molecular function, GO:0003924)
- L: enables, ISS

host cell cytoplasm (cellular component, GO:0030430)
- P (Phosphoprotein): located in, ISS
- L: located in, ISS

host cell membrane (cellular component, GO:0033644)
- G (Glycoprotein G): located in, ISS

virion membrane (cellular component, GO:0055036)
- G: located in, ISS
